Gene set: Cortical cytoskeleton
Species: Homo sapiens
Database: Enrichr library Jensen COMPARTMENTS
Set type: proteins located in a subcellular compartment
Resource: http://compartments.jensenlab.org/

Genes (72):
ACTB, ACTN2, ACTN4, ACTR2, ANLN, BSN, CAP1, CAP2, CAPN2, CAPZA2, CAPZA3, CLASP1, CLASP2, CORO1A, CTTN, DLC1, DLG4, DMTN, DSTN, EEF1A1, EPB41, EPB41L2, EPB42, EZR, FLNA,
GSN, GYPC, HFE, KNCN, KRT19, LANCL2, LASP1, LLGL1, LLGL2, MAEA, MAPRE1, MED28, MLPH, MOBP, MPP1, MTSS2, MYADM, MYH9, MYO1A, MYRIP, MYZAP, NF2, NOS2, NSMF, PCLO,
PDLIM2, PLEKHH2, PLS1, RDX, SELE, SHROOM4, SLC2A1, SLC4A1, SPTA1, SPTAN1, SPTB, SPTBN1, SPTBN2, SPTBN4, SPTBN5, TMOD1, TPM4, TRPC4, TRPV4, UTRN, VCL, WASL
